Organism: Homo sapiens
Source: KEA3, STRING.bind library
Content: physical partners from STRING

Interacting proteins (209):
A1BG-AS1, ACTA1, ACTA2, ACTB, ACTBL2, ACTC1, ACTG1, ACTG2, ACTL10, ACTL6A, ACTL6B, ACTL7A, ACTL7B, ACTL8, ACTL9, ACTR10, ACTR1A, ACTR1B, ACTR2, ACTR3, ACTR3B, ACTR3C, ACTR8, ACTRT1, ACTRT2,
ACTRT3, ADGRA3, AIF1, AIF1L, ARPC2, ARPC3, ARPC4, ARPC5, ARPC5L, ARR3, ARRB1, ARRB2, ASPM, CABP1, CABP2, CABP4, CABP5, CABP7, CALB1, CALB2, CALM1, CALM2, CALM3, CALML3, CALML4,
CALML5, CALML6, CALN1, CARMIL1, CD2AP, CETN1, CETN2, CETN3, CHP1, CHP2, CIB1, CIB2, CIB3, CIB4, CLIP4, CLXN, CYTIP, DLG5, DPYSL3, DRC8, EFCAB11, EFCAB13, EFCAB3, EFCAB6, EFCAB7,
EFCAB9, ESPN, FRMPD2, FSCN1, FSCN2, FSCN3, GOPC, GRID2IP, GRIP1, GRIP2, GUCA1A, GUCA1B, GUCA1C, HPCA, HPCAL1, HPCAL4, IGDCC3, IL16, IQCB1, KCNIP1, KCNIP2, KCNIP3, KCNIP4, LNX1, LNX2,
LRRC3, LRRC3B, LRRC3C, MORN4, MPDZ, MYH10, MYH3, MYL1, MYL10, MYL11, MYL12A, MYL12B, MYL2, MYL3, MYL4, MYL5, MYL6, MYL6B, MYL7, MYL9, MYO10, MYO15A, MYO19, MYO1A, MYO1C,
MYO1E, MYO1G, MYO5A, MYO5C, MYO6, MYO7B, MYO9A, MYO9B, NCALD, NCKAP1, NCS1, NHERF1, NHERF2, NHERF4, NUDT12, NYX, OCM, OCM2, OPN4, PARD3, PARD3B, PATJ, PDLIM4, PDZD11, PDZD2,
PDZD7, PDZK1, PDZRN3, PDZRN4, POTEB2, POTEC, POTED, POTEE, POTEF, POTEG, POTEH, POTEI, POTEJ, POTEM, PPP3R1, PPP3R2, PRKCA, PRKCB, PRKCG, PVALB, RAC3, RADIL, RASIP1, RCVRN, RHBDL3,
RNF151, RNF41, SAG, SCGN, SCRN1, SCRN2, SCRN3, SLIT1, SLIT2, SLIT3, SPATA21, SYNJ2BP, TAMALIN, TESC, TNNC1, TNNC2, TRAF1, TRAF2, TRAF3, TRAF4, TRAF5, TRAF6, TRAF7, TRPC1, TRPC3,
TRPC4, TRPC5, TRPC6, TRPC7, TTN, USH1C, USP32, VSNL1, WHRN

Kinase: MYO3A (myosin IIIA)
